# Birbeck granule deficiency

Organism: Homo sapiens
Source: GenCC gene-disease validity submissions

Shown not to apply (1):
- CD207 (CD207 molecule): no known disease relationship (autosomal dominant, Ambry Genetics)

Identifier: MONDO:0013251
